congenital muscular dystrophy-dystroglycanopathy type A9
Danio rerio, Alliance of Genome Resources disease annotations

A congenital muscular dystrophy-dystroglycanopathy type A that has material basis in homozygous or compound heterozygous mutation in DAG1 on 3p21.31.

Identifier: DOID:0111232
Synonyms: congenital muscular dystrophy-dystroglycanopathy with brain and eye anomalies type A9; MDDGA9; Muscular Dystrophy-Dystroglycanopathy (congenital with brain and eye anomalies), type A, 9; WALKER-WARBURG SYNDROME OR MUSCLE-EYE BRAIN DISEASE, DAG1-RELATED
Parent terms: is a congenital muscular dystrophy-dystroglycanopathy type A
Evidence codes: IEA electronic annotation

Associated genes (1):
- dag1 (dystroglycan 1): implicated via orthology, IEA based on DAG1 (Hsa)
